Multicentric ossification of proximal humeral epiphyses
Homo sapiens, Human Phenotype Ontology gene annotations

Identifier: HP:0004997
Parent terms: is a Irregular ossification of the humeral epiphyses

Genes with this phenotype in their diseases (1):
- DYM (dymeclin): Dyggve-Melchior-Clausen disease (OMIM:223800)
